microRNA set: PTEN
Species: Mus musculus
Database: miEAA, miRTarBase mature

microRNAs (1):
mmu-miR-19a-3p
